Organism: Homo sapiens
Source: ChEA3 tissue library, retina
Content: genes co-expressed with the factor in samples of this tissue

Co-expressed genes (300):
ZNF154, ZNF528, PAXBP1, ZNF417, YPEL1, ZNF711, DPY19L3, CARD8, RAB11FIP1P1, ZNF776, MBTD1, ADNP, ZNF610, ZNF738, ZIK1, RBMX, SMIM17, IPO5P1, WSB1, TTC3, DDX17, ZNF781, ZNF682, ZNF841, ZMAT1,
ZNF559, DNMT3B, GOLGA6L9, ZNF397, ZIC3, C21orf91, ARK2C, SRSF6, ZNF134, ZNF558, RPAIN, ZNF586, RP5-981L23.2, ZNF45, ZNF160, ZNF550, SS18L1, ZNF83, MTMR4, RBM39, NINL, ZNF69, MSL1, ZNF833P, PCDH19,
ZNF708, ZNF532, ZFP30, LUC7L3, ZNF43, RIBC2, ZNF260, NCBP3, ZNF266, NUDT11, CBFA2T2, OGT, ZNF606, INTS6L, POGZ, STX16-NPEPL1, DCAF7, SON, TCP11X2, ZNF587, HNRNPA3, INSM1, SMAD4, SPIN3, CECR2,
ZNF211, MTCL2, ZNF207, TMEM121B, CTPS2, GPR173, ZNF137P, DACH2, PAFAH1B1, RBM41, SUGP2, CASC3, ZNF737, ZNF507, ZNF8, CEP95, ZNF337, NEXMIF, ZNF627, THOC1, SPIN4, SETD4, KIAA0408, ZKSCAN2, ZNF559-ZNF177,
ASXL3, NREP, VASH2, DNAAF9, HNRNPA2B1, CD24, SMARCE1, DLG3, ZNF443, RALGAPA2, SLC7A3, DDX39B, RRN3P1, CCP110, ARMCX4, ZFP90, TTLL9, MYEF2, LTN1, ADAMTS18, NOVA2, FBXO11, TIA1, RTL5, PCDH11X,
ZNF235, MARCHF6, GTF2IP1, FNBP1L, TMSB15B, TTI1, CTD-2027I19.2, ZCCHC18, MSI2, SMC1A, ZNF334, ZNF117, LRRC37B, SEZ6L, HIC2, ZNF227, ZNF846, KDM6A, MUM1, MTCYBP21, SCML2, NXF2B, ZNF20, EWSR1, CDH20,
FAM217B, NCAN, ZNF491, TRA2A, GRK3, GTF2IP4, UBXN7, CTC-325H20.7, CH17-258A22.4, ZNF350, MEX3A, ZSCAN2, SEPTIN3, PARP6, LUC7L, H3-3A, PLCG1, PAK5, SETD5, ZNF112, OLIG2, BNIP3P9, SFPQ, ZC4H2, TP53BP1,
SPRY3, ZNF320, WASH5P, TTC28, RP11-242D8.2, PHF6, ZNF253, OSGEP, ZNF133, ZNF182, BRWD3, SRSF11, ZNF135, RGL4, EIF4G2, ZNF616, MTND6P21, TMEM170A, HNRNPDL, PNISR, ATAT1, DCX, OFD1, IQCN, GABPB1,
RP11-266L9.6, ZNF146, RBM5, RNPC3, VANGL2, SYNRG, AC006116.22, CBLN2, TEX14BP, DACH1, ZNF587B, ZNF84, ST8SIA2, DMTF1, AC074141.3, ZNF594, GOLGA6L4, LRRC37A4P, UBTD2, CTD-2542C24.3, POLI, ZNF286A, FUS, MKS1, MAGEE2,
SRSF5, FAM227A, TARDBP, STMN1, PAK3, ERVK3-1, CYP2D6, IGF2BP1, VN1R108P, DCTN4, RP11-15H20.8, WASF1, PHC1, ZNF175, USP43, SCML2P2, ZNF180, ZNF614, RAB2B, TMTC2, NOL4, ZNF607, ULK2, DCC, ZNF664,
ZNF548, HMGB3, RBM25, CLK1, RP4-669P10.19, KLHL14, CPSF7, UBE2Q2P2, HNRNPA1, NALF2, LRRC28, CASK, SLC25A36, CNOT6, NHS, CHRNB4, ZNF300, AMER1, LRRTM2, CBX1, GPRASP3, GNG2, ILF3, ZNF254, WDR82,
ARGLU1, TGIF2, KIZ, SPAG9, RP3-389A20.5, KLHL7, ONECUT2, ZC2HC1A, NUDT21, SENP7, JADE3, MSANTD3-TMEFF1, TMSB15A, SRRM2, UBXN2B, TTC14, CTD-3018O17.5, RIMKLB, CASP2, ZNF730, HUNK, HMGN1, PEG3, ZSCAN29, KIAA0753

Transcription factor: ZNF551 (zinc finger protein 551)
